Organism: Danio rerio
Source: Alliance of Genome Resources disease annotations
Evidence codes: IEA electronic annotation

Associated genes (2):
- klf11a (KLF transcription factor 11a): implicated via orthology, IEA based on KLF11 (Hsa)
- klf11b (KLF transcription factor 11b): implicated via orthology, IEA based on KLF11 (Hsa)

Disease: maturity-onset diabetes of the young type 7
A maturity-onset diabetes of the young that has material basis in heterozygous mutation in the KLF11 gene on chromosome 2p25.
Identifier: DOID:0111106
Synonyms: MODY7
Parent terms: is a maturity-onset diabetes of the young
